Set: Hematopoietic Stem cell:Undefined
Species: Homo sapiens
Database: Enrichr library CellMarker Augmented 2021
Set type: marker genes of a cell type
Resource: http://biocc.hrbmu.edu.cn/CellMarker/

Genes (16):
ITGA6, PROM1, PTPRC, ITGA5, ITGA4, CD34, PECAM1, ITGA2B, ABCG2, CD38, KIT, ITGA2, ITGA1, CASP3, ITGA3, THY1
